Organism: Rattus norvegicus
Source: NCI-Nature Pathway Interaction Database, Enrichment Map gene sets
Note: members projected from human orthologs

Genes (23):
Blk, Dnm1, Efnb1, Efnb2, Ephb1, Ephb2, Fgr, Fyn, Hck, Itga2b, Lck, Lyn, Map2k4, Map3k7, Mapk8, Nck2, Pik3r1, Ptpn13, Rac1, Rgs3, Src, Tiam1, Yes1

Pathway: Ephrin B reverse signaling
